cell surface
Danio rerio, Gene Ontology annotations

The external part of the cell wall and/or plasma membrane.

Identifier: GO:0009986
Synonyms: cell associated; cell bound
Parent terms: is a cellular anatomical structure
Child terms with annotated genes: external side of plasma membrane (91)
Aspect: cellular component
Evidence codes: IBA biological aspect of ancestor; IDA direct assay; IEA electronic annotation; ISS sequence or structural similarity

Genes annotated directly (13):
- ltb4r2b (leukotriene B4 receptor 2b): located in, IDA PMID:25738285
- scube2 (signal peptide, CUB domain, EGF-like 2): located in, IDA PMID:15753045; IEA
- tnfsf13 (TNF superfamily member 13): located in, IDA PMID:22197036
- cd209 (CD209 molecule): located in, IDA PMID:25445909
- cxadr (CXADR cell adhesion molecule): located in, IDA PMID:12239327
- ltb4r2a (leukotriene B4 receptor 2a): located in, IDA PMID:25738285
- cd4-1 (CD4-1 molecule): located in, IDA PMID:26083432
- wnt8a (wingless-type MMTV integration site family, member 8a): is active in, IDA (part of apoptotic body; part of epidermal stem cell) PMID:30837472
- cdh2 (cadherin 2, type 1, N-cadherin (neuronal)): located in, ISS; IEA
- ca6 (carbonic anhydrase 6): located in, IDA PMID:29230365
- cd86 (CD86 molecule): located in, IDA PMID:25445909
- cd83 (CD83 molecule): located in, IDA PMID:25445909
- nrros (negative regulator of reactive oxygen species): located in, ISS

Genes annotated directly: is active in, IBA (53):
antxr1a, antxr1c, antxr1d, clstn1, clstn2a, clstn2b, clstn3, dip2a, gldn, gpc3, gpc5c, il1rapl1a, il1rapl1b, il1rl1, itga11a, itga11b, itga3a, itga6l, itga8, itga9, itgae.2, itgb1a, itgb2, itgb5, itgb6,
jam2b, neo1a, neo1b, ngfra, nlgn3a, nlgn3b, nradd, oit3, omc3, omc4, otoa, scarb1, si:ch211-229d2.5, si:ch211-246m6.5, si:ch73-261i21.5, si:dkey-103g5.3, si:dkey-239b22.2, si:dkey-4p15.5, si:dkeyp-110a12.4, slc6a1a, smim1, strc1, tdgf1, tmx3a, tnfrsfa,
wif1, zpd, zpld1b

Genes annotated directly: located in, IEA (30):
angptl3, c1s.2, calr, calr3b, cd44b, cfb, cxcr3.1, f3b, fermt2, fzd3a, fzd3b, hnrnpub, intu, lpar2b, masp1, masp2, nfasca, nrcama, nrcamb, pcsk9, pdia8, scube1, si:ch1073-280e3.1, si:ch211-214p13.9, srpx2,
sulf2b, thbs1a, thbs1b, tyrobp, zmp:0000000625

Genes annotated directly: is active in, IBA | located in, IEA (6):
- itga1 (integrin subunit alpha 1)
- itga10 (integrin subunit alpha 10)
- itga2.2 (integrin subunit alpha 2, tandem duplicate 2)
- itga2.3 (integrin, alpha 2 (CD49B, alpha 2 subunit of VLA-2 receptor), tandem duplicate 3)
- pdia3 (protein disulfide isomerase family A, member 3)
- sulf2a (sulfatase 2a)

Further genes annotated to more specific terms (86):
- ackr3a (atypical chemokine receptor 3a)
- ackr4a (atypical chemokine receptor 4a)
- ackr4b (atypical chemokine receptor 4b)
- ada (adenosine deaminase)
- adgra3 (adhesion G protein-coupled receptor A3)
- asgr1a (asialoglycoprotein receptor 1a)
- asgrl1 (asialoglycoprotein receptor like 1)
- atp6ap2 (ATPase H+ transporting accessory protein 2)
- ccr12a (chemokine (C-C motif) receptor 12a)
- ccr12b.2 (chemokine (C-C motif) receptor 12b, tandem duplicate 2)
- ccr2 (C-C motif chemokine receptor 2)
- ccr6a (C-C motif chemokine receptor 6a)
- ccr6b (C-C motif chemokine receptor 6b)
- ccr9a (C-C motif chemokine receptor 9a)
- ccr9b (C-C motif chemokine receptor 9b)
- cd2 (CD2 molecule)
- cd248a (CD248 molecule, endosialin a)
- cd248b (CD248 molecule, endosialin b)
- cd276 (CD276 molecule)
- cd40lg (CD40 ligand)
- cd58 (CD58 molecule)
- cd79a (CD79a molecule, immunoglobulin-associated alpha)
- cd79b (CD79b molecule, immunoglobulin-associated beta)
- cfap77 (cilia and flagella associated protein 77)
- cxcr2 (C-X-C motif chemokine receptor 2)
- cxcr3.2 (C-X-C motif chemokine receptor 3, tandem duplicate 2)
- cxcr3.3 (chemokine (C-X-C motif) receptor 3, tandem duplicate 3)
- dcsignlg (dcsign-like g)
- efna5a (ephrin A5a)
- efna5b (ephrin A5b)
- gfra2a (GDNF family receptor alpha 2a)
- gfra2b (GDNF family receptor alpha 2b)
- gfra4b (GDNF family receptor alpha 4b)
- gfral (GDNF family receptor alpha like)
- hhla2a.1 (HHLA2 member of B7 family a, tandem duplicate 1)
- hhla2b.1 (HHLA2 member of B7 family b, tandem duplicate 1)
- hhla2b.2 (HHLA2 member of B7 family b, tandem duplicate 2)
- igldcp (Ig-like domain-containing protein)
- il21r.1 (interleukin 21 receptor, tandem duplicate 1)
- il2rb (interleukin 2 receptor subunit beta)
- il2rgb (interleukin 2 receptor subunit gamma b)
- il7r (interleukin 7 receptor)
- illr2 (immune-related, lectin-like receptor 2)
- illr3 (immune-related, lectin-like receptor 3)
- lct (lactase)
- lifra (LIF receptor subunit alpha a)
- mhc1lba (major histocompatibility complex class I LBA)
- mhc1lda (major histocompatibility complex class I LDA)
- mhc1lga (major histocompatibility complex class I LGA)
- mhc1lja (major histocompatibility complex class I LJA)
- mhc1lla (major histocompatibility complex class I LLA)
- odam (odontogenic, ameloblast associated)
- prlra (prolactin receptor a)
- prlrb (prolactin receptor b)
- rxfp3.2a (relaxin family peptide receptor 3.2a)
- rxfp3.3a1 (relaxin family peptide receptor 3.3a1)
- rxfp3.3a2 (relaxin family peptide receptor 3.3a2)
- rxfp3.3a3 (relaxin family peptide receptor 3.3a3)
- sele (selectin E)
- sema7a (semaphorin 7A (JohnMiltonHagen blood group))
- si:cabz01036022.1 (si:cabz01036022.1)
- si:cabz01074946.1 (si:cabz01074946.1)
- si:cabz01093077.1 (si:cabz01093077.1)
- si:ch1073-220m6.1 (si:ch1073-220m6.1)
- si:ch211-132g1.4 (si:ch211-132g1.4)
- si:ch211-207g17.3 (si:ch211-207g17.3)
- si:ch73-343l4.8 (si:ch73-343l4.8)
- si:dkey-11f4.16 (si:dkey-11f4.16)
- si:dkey-11f4.20 (si:dkey-11f4.20)
- si:dkey-15j16.3 (si:dkey-15j16.3)
- si:dkey-192g7.3 (si:dkey-192g7.3)
- si:dkey-1h24.6 (si:dkey-1h24.6)
- si:dkey-224b4.5 (si:dkey-224b4.5)
- si:dkey-23a13.2 (si:dkey-23a13.2)
- si:dkey-52p2.5 (si:dkey-52p2.5)
- si:dkey-9i23.4 (si:dkey-9i23.4)
- si:dkey-9i23.5 (si:dkey-9i23.5)
- si:dkeyp-77h1.4 (si:dkeyp-77h1.4)
- si:zfos-741a10.3 (si:zfos-741a10.3)
- tnfrsf11a (tumor necrosis factor receptor superfamily, member 11a, NFKB activator)
- vcana (versican a)
- vtcn1 (V-set domain containing T cell activation inhibitor 1)
- xcr1a.1 (chemokine (C motif) receptor 1a, duplicate 1)
- xcr1b.3 (chemokine (C motif) receptor 1b, duplicate 3)
- zgc:153759 (zgc:153759)
- zgc:154125 (zgc:154125)
